MP:0001928 abnormal ovulation
Mus musculus, Enrichr library MGI Mammalian Phenotype 2017

Set type: genes associated with a phenotype

Genes (26):
- Ybx2 (Y box protein 2)
- Gja4 (gap junction protein, alpha 4)
- Cga (glycoprotein hormones, alpha subunit)
- Fancl (Fanconi anemia, complementation group L)
- Egr1 (early growth response 1)
- Taf4b (TATA-box binding protein associated factor 4b)
- Trp73 (transformation related protein 73)
- Csf1 (colony stimulating factor 1 (macrophage))
- Zp2 (zona pellucida glycoprotein 2)
- Irs2 (insulin receptor substrate 2)
- Mst1r (macrophage stimulating 1 receptor (c-met-related tyrosine kinase))
- Csf2 (colony stimulating factor 2 (granulocyte-macrophage))
- Esr2 (estrogen receptor 2 (beta))
- Pde4d (phosphodiesterase 4D, cAMP specific)
- Nos3 (nitric oxide synthase 3, endothelial cell)
- Nrip1 (nuclear receptor interacting protein 1)
- Prlr (prolactin receptor)
- Rspo2 (R-spondin 2)
- Ccnd2 (cyclin D2)
- Zp3 (zona pellucida glycoprotein 3)
- Pgr (progesterone receptor)
- Sh2b1 (SH2B adaptor protein 1)
- Ubb (ubiquitin B)
- Ercc2 (excision repair cross-complementing rodent repair deficiency, complementation group 2)
- Ahr (aryl-hydrocarbon receptor)
- Ambp (alpha 1 microglobulin/bikunin precursor)
